glutamate-gated calcium ion channel activity
Homo sapiens, Harmonizome dataset GO Molecular Function Annotations 2025

Link: http://amigo.geneontology.org/amigo/term/GO:0022849
Set type: molecular function
Association: gene-molecular function associations from curated gene annotations
Measurement: association by literature curation

Genes (7):
GPRIN1, GRIA1, GRIA3, GRIK1, GRIN2A, GRIN2B, GRIN2D
